CPA2 (Homo sapiens): relations recorded in curated interaction databases

CPA2 interacts with BMI1 (IntAct) [PMID 34316702]; CPA4 (BioGRID) [PMID 33961781]; GAS6 (IntAct/BioGRID) [PMID 28514442, 33961781]; HNF4A (BIND) [PMID 14988562]; HSPA5 (IntAct/BioGRID) [PMID 28514442, 33961781]; INHBE (IntAct/BioGRID) [PMID 28514442]; ITGA4 (IntAct/BioGRID) [PMID 28514442]; MPZL1 (IntAct/BioGRID) [PMID 28514442, 33961781]; NME4 (IntAct/BioGRID) [PMID 28514442]; RBM14 (IntAct/BioGRID) [PMID 28514442, 33961781].